# Warburg micro syndrome

Organism: Homo sapiens
Source: Alliance of Genome Resources disease annotations
Evidence codes: IEA electronic annotation

A syndrome characterized by severe intellectual disability, microcephaly, congenital cataract, microcornea, microphthalmia, agenesis or hypoplasia of the corpus callosum and hypogenitalism.

Associated genes (2):
- RAB3GAP1 (RAB3 GTPase activating protein catalytic subunit 1): implicated via orthology, IEA based on Rab3GAP1 (Dme)
- RAB3GAP2 (RAB3 GTPase activating non-catalytic protein subunit 2): implicated via orthology, IEA based on Rab3-GAP (Dme)

Further genes annotated to more specific terms (2):
- RAB18 (RAB18, member RAS oncogene family)
- TBC1D20 (TBC1 domain family member 20)

Identifier: DOID:0060237
Synonyms: micro syndrome; polyneuropathy, ocular abnormalities and neuronal vacuolation; WARBM; Warburg Sjo Fledelius syndrome
Parent terms: is a autosomal recessive disease; is a intellectual disability; is a microcephaly; is a hypogonadism; is a syndrome; is a optic atrophy; is a cataract; is a Multiple Abnormalities
Child terms with annotated genes: Warburg micro syndrome 1 (1); Warburg micro syndrome 2 (1); Warburg micro syndrome 3 (1); Warburg micro syndrome 4 (1)
